microtubule organizing center organization
Gallus gallus, Gene Ontology annotations

A process that is carried out at the cellular level which results in the assembly, arrangement of constituent parts, or disassembly of a microtubule organizing center, a structure from which microtubules grow.

Identifier: GO:0031023
Synonyms: microtubule organising center organisation
Parent terms: is a microtubule-based process; is a cellular component organization; part of microtubule cytoskeleton organization
Child terms with annotated genes: centrosome cycle (57); ciliary basal body organization (4); centriole assembly (25)
Aspect: biological process
Evidence codes: IBA biological aspect of ancestor; IEA electronic annotation

Genes annotated directly: involved in, IBA (4):
- HAUS3 (HAUS augmin-like complex, subunit 3)
- LOC101751348 (HAUS augmin-like complex subunit 3-like)
- STIL (SCL/TAL1 interrupting locus)
- SDCCAG8 (serologically defined colon cancer antigen 8)

Genes annotated directly: involved in, IEA (4):
CDK5RAP2 GCC2 HAUS2 PAFAH1B1

Further genes annotated to more specific terms (58):
- PCM1 (pericentriolar material 1)
- CCDC57 (coiled-coil domain containing 57)
- SSX2IP (SSX family member 2 interacting protein)
- RBM14 (RNA binding motif protein 14)
- BBS4 (Bardet-Biedl syndrome 4)
- DEUP1 (deuterosome assembly protein 1)
- CEP85 (centrosomal protein 85)
- AURKB (aurora kinase B)
- POC1B (POC1 centriolar protein B)
- USP33 (ubiquitin specific peptidase 33)
- KIAA0753 (KIAA0753)
- KIAA1614 (KIAA1614)
- C2CD3 (C2 domain containing 3 centriole elongation regulator)
- RTTN (rotatin)
- CDK2 (cyclin dependent kinase 2)
- NIN (ninein)
- NDEL1 (nudE neurodevelopment protein 1 like 1)
- DZIP1 (DAZ interacting zinc finger protein 1)
- NDE1 (nudE neurodevelopment protein 1)
- XRCC2 (X-ray repair cross complementing 2)
- NPM1 (nucleophosmin)
- FOXJ1 (forkhead box J1)
- PLK4 (polo like kinase 4)
- CETN4 (centrin 4)
- SASS6 (SAS-6 centriolar assembly protein)
- CEP152 (centrosomal protein 152)
- UVRAG (UV radiation resistance associated)
- ARHGEF10 (Rho guanine nucleotide exchange factor 10)
- CEP192 (centrosomal protein 192)
- SGO1 (shugoshin 1)
- PDE4DIP (phosphodiesterase 4D interacting protein)
- CCP110 (centriolar coiled-coil protein 110)
- PARD6A (par-6 partitioning defective 6 homolog alpha (C. elegans))
- HAUS1 (HAUS augmin like complex subunit 1)
- CEP44 (centrosomal protein 44)
- CCDC61 (coiled-coil domain containing 61)
- BRCA2 (BRCA2, DNA repair associated)
- PLK1 (polo like kinase 1)
- A0A8V0Y2Y9
- NEK2 (NIMA related kinase 2)
- A0A8V0ZSH6
- CDC20B (cell division cycle 20B)
- CHORDC1 (cysteine and histidine rich domain containing 1)
- NUP62CL (nucleoporin 62 C-terminal like)
- CEP250 (centrosomal protein 250)
- HAUS6 (HAUS augmin like complex subunit 6)
- CENPJ (centromere protein J)
- CNTLN (centlein, centrosomal protein)
- CTNNB1 (catenin beta 1)
- TCP10 (t-complex 10)
- HAUS8 (HAUS augmin like complex subunit 8)
- CEP135 (centrosomal protein 135)
- CEP63 (centrosomal protein 63)
- ROCK2 (Rho associated coiled-coil containing protein kinase 2)
- CROCC (ciliary rootlet coiled-coil, rootletin)
- CCDC102B (coiled-coil domain containing 102B)
- WDR90 (WD repeat domain 90)
- CETN2 (centrin 2)
